Organism: Xenopus laevis
Source: Gene Ontology annotations
Aspect: molecular function
Evidence codes: IEA electronic annotation

Genes annotated directly (1):
- il1r2.L: enables, IEA

GO term: interleukin-1, type II, blocking receptor activity
Combining with interleukin-1 to initiate a change in cell activity by inhibiting the activity of type I interleukin receptors.
Identifier: GO:0004910
Synonyms: IL-1 type II, blocking binding; IL-1 type II, blocking receptor; interleukin-1 blocking receptor activity; interleukin-1 type II receptor activity
Parent terms: is a interleukin-1 receptor activity
